Organism: Mus musculus
Source: MSigDB 2026.2.Mm, GO biological process

Members (8):
- Sharpin (SHANK-associated RH domain interacting protein)
- Nagk (N-acetylglucosamine kinase)
- Nod2 (nucleotide-binding oligomerization domain containing 2)
- Rbck1 (RanBP-type and C3HC4-type zinc finger containing 1)
- Rnf31 (ring finger protein 31)
- Xiap (X-linked inhibitor of apoptosis)
- Ripk2 (receptor (TNFRSF)-interacting serine-threonine kinase 2)
- Prkn (parkin RBR E3 ubiquitin protein ligase)

Set: GOBP_PROTEIN_LINEAR_POLYUBIQUITINATION
protein linear polyubiquitination
Exact source: GO:0097039
